# PPARG (peroxisome proliferator activated receptor gamma) (part 2 of 4)

Organism: Homo sapiens
Source: TFLink, small- and large-scale evidence

Targets, continued:
TFCP2 DRC8 SKP2 SLCO1B3 STX1A PCDHGA7 TRAF6 CEP95 KCNG3 AHSG HOXA13 CHPF2 PTPRZ1 ST13 POLM RTBDN NNMT ANAPC13 ZNF385C C20orf203 SRCAP ACBD4 UBP1 NOVA1 ZNF467
ADGRF5 MRPL36 ZBED11 IPCEF1 TMEM38A CYP3A7 FBXL22 PLPP7 PARP11 IFT81 ATG16L2 RAD1 LNPEP CFAP410 PRR36 OCLN CALD1 SUN2 H1-10 COL1A2 HDAC11 ERP44 GRK2 CCDC127 ZNF546
TMEM14B ACAN LGR4 CEP162 H2BC13 COPS6 CYP8B1 ELL3 USHBP1 SREK1 LUZP1 ACP7 TET1 RIN3 C1orf56 HSPB3 PLBD2 ZNF503 MDH2 LDLRAD2 SEC16B OR7A5 CREG1 QTGAL KMT2C
PMM1 GINS3 CIMIP7 TCTN1 MORN1 LSM4 CEACAM16 IQGAP3 SPRY2 KCNE1 SESN3 ZNF678 ANKRD33 RAB3IL1 NUDT4 ATP1A3 BBS2 PLA1A DHRS7B BIK KCNJ16 NABP1 TENT4A BOP1 APLP1
KDELR2 PEMT ALKBH6 DNAJA1 AGR2 TPO HAMP EIF3M IKBIP NSRP1 ANKRD20A4P CCDC83 ZNHIT1 FAM167A GLT1D1 TENT5C GOLGA8M FICD LTBP1 WDR55 WDR81 UMOD ATP6V1G1 FKBP15 TIMP1
ATRNL1 TRAV17 ZNF540 UCP2 SLC13A3 OR4X1 GPR158 MAFF CDH1 EMC1 COX5A ST3GAL4 DNAAF19 VPS33B RNASE11 MED27 CSF3 KCNAB3 SGSM2 ZNF747 WDSUB1 ZNF558 SLC25A34 CHEK2 DCUN1D4
AFMID DCX MOGAT1 KLHL6 P2RY2 GBX1 BAG5 FNDC1 PPCS TTLL8 SLC71A1 ATP10B MMP28 CITED1 SLC44A3 TRIM59 NECTIN3 KAT6B DNALI1 PRSS53 SV2B FEM1A OR2V1 ACAT1 PJA2
CPEB4 CWC15 WDR82 PBK SLC44A2 ITGB6 HLA-G ERI3 SF3A2 CSTF2T SYCP2L ZC2HC1C UQCR10 AGAP3 KCNIP4 RNASE1 ITGB1BP1 SAMD11 LRTOMT CDC20B TMEM151B SLC43A1 DGLUCY DRD4 ZNF704
GSTK1 ZNF331 TRUB1 GFY PTGIR EIF4A1 HSPE1 OR1A2 PCDHAC1 SESN2 WSB1 SLC24A4 ANP32A CAPN12 ZNF599 AKIRIN2 OCEL1 P3H2 CIMIP5 IGLV3-10 EXPH5 CIBAR1 KRT77 KDSR SMARCC1
DSTN ZNF134 DBF4B OPA1 HAO2 IER3IP1 MAP3K19 GLT8D2 CCNY AGBL1 FYN CNTROB COMP ARHGEF15 AMDHD1 DENND1B DHRS3 IGHV1OR21-1 CDC42SE1 LRRC58 DERL1 EXOSC10 FGFRL1 LMAN1L ZNF829
TMEM186 CMTR2 HMSD PSMB4 FOXC2 TNFRSF17 GRIN2B AKR1C4 CRIP2 PRAMEF18 CDH3 EIF4E3 SLAIN1 TICAM1 FAM20B TFPI NT5C2 METTL2B CBR3 VPS13A NF2 PHPT1 NATD1 IFT27 GDI2
PRM2 ZNF70 LAG3 CNPY4 BDP1 LPIN3 PBX1 RBM10 ZBTB10 FAM50B STARD7 AKAP8 KIF14 ERAP1 EWSR1 THRA HINT3 MLIP PPP2R5D GTF3A SMARCA4 WRAP73 ULK4 IKBKE SNAPC5
CXCL2 CNP ZFP3 ODF2L CASP4 ZNF524 LRRC2 YIF1A VHL FAM240B CFB GGCT RFX3 MST1 SYCN SCO2 TANC1 EIF4EBP1 VPS26C CYSRT1 NOM1 GPX7 B4GALT7 TRMT5 BCR
VPREB3 SPIRE1 NUDT17 SEC24B ZNF84 SCYL1 NECTIN4 DCTN4 ZNF618 SIRPD FBXW2 LMBR1L TJP1 TMEM231 CCR7 PPP1R1B QDPR OR10Q1 TRIM35 DNAAF11 UBE2QL1 CEP57L1 CNGA4 AKT1S1 OGA
PHF13 KLRC1 KIAA1549 KIF9 TAF10 TUFM PSMG1 SQOR SPRING KDM4B TRIM46 LOC441493 ZNF644 KCNK1 PROSER1 DNAJC13 S100A9 RARB TMEM53 TGFBR3L PCM1 INMT LY6G6C SLC52A3 HNRNPUL1
DNAH10 APBA3 IRX5 PLEKHF1 SMC1A JMY SPON1 KCND1 HNRNPK EXOC6B ASB18 ZNF700 MND1 LINC02694 OTUD5 TEAD1 ZNF721 KRT35 IFNAR1 DNAJC16 DDX19B MYL6B PRSS54 FOXC1 TMEM52B
SMPD4 TRPT1 EFHD2 SELPLG BAZ2A HOMER1 SPACA5 LRPPRC DNTTIP1 CELA2A NSMAF HSPG2 RNF213 DOCK8-AS1 RNF217 FOXO6 MOCS3 HIGD1B SLC25A38 RABEP1 UNC5C DZIP1 JMJD8 RRAGD SLC41A1
FGFBP3 TAOK3 MACO1 URM1 C11orf40 SMG5 XRCC1 EMILIN2 CYBRD1 HYKK GSTP1 FAM76A BCCIP MYO7B BAD SMCHD1 CACNA2D2 CHORDC1 FERMT2 MDFIC TAPT1 FABP5 FAM217B LSM14B RRP7A
ERCC6L2 ACOD1 GSN GOLGA2 OXLD1 ASIC1 POU6F1 SKIL TP53RK CPLX3 SP6 INPP5B CCL26 LSM12 ARHGAP11A REV3L ATIC FLT1 FOXB2 ERICH5 BCL7B IGLV3-22 MEIS2 MON2 WBP11
RBBP5 TOM1L2 ITPK1 CRNKL1 CEACAM21 POLR1B SVBP ACTRT3 FDXR NASP ACTR3 CBY1 ACBD6 NAP1L1 POLR3GL ANKRD50 MPRIP FCAR UBE2V1 CENPBD1P IZUMO1 ZNF516 INAVA ABCG2 PABPC1
TRABD2A ADAMTS10 SLC25A3 VNN1 MTBP FRMD6 PIGT KEAP1 CCNB1 APMAP LSM14A GDF5-AS1 TAF15 CEP68 GTF2IRD1 LOC112694756 ZXDB MATCAP2 CDK9 DDX3Y FBXO45 GIT2 CD68 ZNF275 IPPK
PNMA6E KIDINS220 ACSBG1 LYPD2 RUSF1 ACE ELFN2 FLJ20019 TPPP2 DAZL ITSN1 MAN1B1 EIF4E1B C10orf90 PRKAR1A ZNF208 SLC11A2 MSL1 LSM5 LEPROTL1 C9orf85 CSGALNACT1 TSPAN6 CSNK2B TMEM125
UBE2N RAD21 RNF149 GIGYF1 TGFBR3 CZIB APOL3 UIMC1 MPL JUND CAMKMT VPS33A MRM3 NACC1 RAP2A TF POT1 TNIP1 GAREM1 VSX2 DYNC2I1 CSDC2 NOTUM ARHGEF39 WHAMM
SBF2 ATG2A MRPL33 SLC26A9 TMEM50B KCNMA1 NIPA1 KY PUF60 TACC3 SLC43A3 SMAD5 NMRAL1 PGLS ITIH3 ECSIT NDUFA6 TEX12 IL5RA IGHV3-35 CHD3 SMIM10L2B RAET1G NCMAP GLOD5
CDC40 CFAP299 SIRT5 EIF2AK2 APC2 SLC35B4 SLC9A6 SLC16A4 MESP1 ZMAT2 TMEM169 FKBP8 RCN2 SNRPB2 TRBV6-8 RNF144B SYN2 SCN3A SEC22C MYBPC1 HTD2 THAP1 CCDC88B RSU1 NELFE
UBR1 SLC6A4 H2AC25 CSPG5 AHR HNRNPU BAP18 CLRN2 C1QTNF3 XRN2 TPGS1 TDP1 CPQ SC5D ODAD3 H2AC11 KANK1 DDX25 TSLIG3B TMEM144 MT-ND6 SLC27A3 TNPO1 HNRNPR OPRM1
SFXN3 ZNF813 MEIS3 STAT3 IRX2-DT RPLP0 XPR1 ADORA3 EZH2 BRAF LAIR1 HAND2 FAS ERMN NUP62 ZNF431 AKT3 KIAA0408 RTN4IP1 CCL4L1 DGKB INPP5D IGFBP4 NACA DTX2
KCNS2 MSL2 GALNT16 HRK TRIP12 DPH7 ASGR2 SNAPC1 DGKZ PVRIG CEP70 GPAA1 NKX3-2 HSD17B7 ENO3 ABLIM3 PTGES3 ODAD4 CDC73 NPAP1 GADD45GIP1 THOC2 SLC2A11 NETO2 NEK1
SDCCAG8 FOXP4 CAPN8 ELN TGFB1 DAPK1 GPN1 RGL4 CBLC MS4A4A NDUFS5 TBXA2R ESR2 LRRC37B WNT5A DAZAP2 WDR64 CAV3 PARP4 SP140L CIB2 SPMIP8 EZR F8 PCNX1
NUP107 RNF216 C3orf80 CES1 TRIB2 PJA1 ALDH3A2 SYNJ2 MIF SLC15A2 UNC50 BTF3L4 CLYBL NRXN1 GARIN4 PKHD1L1 FGB RARRES2 GNPDA1 LILRA4 ZBTB4 SUMO2 LCP1 TMEM82 LMTK2
AARSD1 SPCS1 SNRPA1 ZNF202 GP1BA GFUS SETD7 GSDMB NLRP12 GTF2E2 WBP2 PFKM MCMBP NRP1 SSR4 DYNLT5 MEIG1 MB RNF121 FAM86C1P RPIA TMEM14C HSH2D CCNO TESPA1
SKIC3 HEBP2 OMG TRIT1 KLF13 HDGFL2 POC1A HIGD2A TRPC6 KRT12 CFAP69 GMCL1 TRIM16L ZKSCAN7 TRBV11-3 JPT1 TIMD4 ARFGAP1 SEPTIN10 SLC9C1 C9 RAG1 CPXCR1 NEDD8 LOXL2
CXorf38 DNAJC6 DNAH2 EDNRA LMNTD2 ZFHX2 ARF5 CHRNA2 HEY2 ARX EZHIP ADARB1 TRAJ39 TIMM17A RABGGTB TMPRSS7 SETDB2 MICOS10 DNAJC9 ZNF248 HERC3 ARHGDIB FANCC C6orf132 EID2
BORCS7 ERG TAGAP FATE1 AFF4 LCMT1 INTS2 HINFP CIAO3 POM121 CDK5RAP3 METTL21A NEIL2 EZH1 NUDT12 ADAM8 CNPY2 CHDH MMAA SIX4 ZFP91-CNTF IMMP1L MYOM2 PACS1 C12orf60
THRB CANT1 TM4SF4 FBLN7 ABHD2 PHLDB1 SAMD4B AHCYL2 NSF CST5 MT-CYB CFDP1 TRAPPC1 TTI2 TPK1 RCAN1 FUS PHF14 HMOX2 SIKE1 TMEM87A ZPR1 UBAP1L P2RY8 MED14
PAQR3 ASPHD1 PLP1 EEIG1 DNAL1 CTDP1 FA2H MRPS2 FBXL9P OLFM2 MCFD2 MYADM PGAP3 MIA NUP42 ARIH2OS ARL11 ATOH1 EEF1AKMT4-ECE2 FGFR4 GALNT12 RETREG1 MC1R PALM2AKAP2 PIK3R2
SCYL2 LRRC9 MYMK SFTA3 KIF17 ANKRD65 SLC16A1 CAPN14 CSPP1 MTMR8 FIRRM FNIP2 SGO2 ERGIC3 CCL27 HACD3 STYX S100A4 CTBP1 LNX1 ARHGAP4 ZNF384 NRCAM FBP1 CAPN7
C1orf74 RFX4 SMC1B SFRP4 HOXB8 CGREF1 DNASE1L3 MRPL44 DHRS4 ERI2 GRAMD1C ATP5IF1 PRR5L SERPINA7 HSF2BP KLF16 CFAP36 IL16 KLRK1 RBM18 RNF150 MLKL NAGS CTNS TMEM98
MAP3K12 MAP3K15 PDLIM1 EDEM2 PLPPR4 PPP1R17 ICMT TRAJ6 ZNF274 SLC38A1 RPS4X HNRNPA2B1 PHOX2A BAZ1A TSC2 DYRK4 ADAM19 RARS2 MAML2 HSD11B2 DSCAML1 STRAP LCA5L COL15A1 SLC27A1
KIAA1958 CD247 WDR91 CCAR2 FZD6 RHOT2 MTCH2 SPPL3 PIGC ASPHD2 TYMS TMEM106A EPYC ROBO1 PSMA3 UBE2Q1 COPB2 DCC PANK4 CIMAP3 OXCT1 RPL31 SCAP HMGCS2 TMED4
KBTBD2 CDC6 STARD5 CEP63 TESK2 SRSF2 SSH3 TLE5 CRPPA CRTC1 TOMM40L RALA CHCHD7 FBXL15 GTF2E1 GTPBP3 MYL6 OPCML GPR108 GIPC1 ZNF568 FBXO25 ID3 ARHGAP20 AP4E1
ZNF169 H2BC18 DDX17 ARL14 CCSAP KIF26B TMEM267 PDE4D GABRA1 NEMP1 PLRG1 ADAR STT3B FDX2 HPS4 CALM2 HTRA4 BAZ1B TXNL4B NME9 TAB2 ZNF473 EEF1E1 SLC48A1 BTRC
UBE2R2 CERS5 AKT2 LUM KANSL2 POPDC3 UGT2B7 SYNE1 ZNF570 PTPRO MAFB PSD4 LUC7L3 POM121C HECW1 RPE ZNF280B DEFB125 APBB1IP PFDN4 ARG2 ATXN7L3B LRRC8D HELZ SVOP
PPP1R42 PRR19 ZNF675 MFAP2 TMPRSS11B KRCC1 JAK3 AIMP2 PARD6A RND1 NXPE3 PPIF TAF1D FAR1 GLS2 CRYGS MAN1C1 ARL6IP1 VILL RPF2 TCERG1 MCM7 FOXA2 VPS52 ZNF726
JCAD DERL2 GHRHR FBRSL1 MYH13 CREBL2 FGL2 KIF25 SLC38A12 FAF1 YBEY SIGLEC11 PTPN7 UBR5 POU4F1 PRMT8 MRPL24 CIBAR2 OLFML1 TRA2A LRRC31 TTC29 SLC16A3 NSMCE2 SLC26A11
ZNF816 RBFOX2 VOPP1 RANGAP1 PSMD7 EGR1 AZIN2 TYROBP ZDHHC14 BST2 IL23A IGF2BP3 MORN2 ENO2 CCDC22 FSTL3 SNX22 KDM1A CACNG1 SLC16A5 SUCNR1 TENM3 LHFPL5 RNF170 TRAPPC2B
TBCK PKDCC MOV10 C2orf72 ATRN SLC10A4 SELENOI SUCLG1 ANKUB1 UBR7 DEGS1 KCNJ13 SPATA24 FRMPD2 CASTOR3P PLA2G7 GP9 PCNP SUV39H1 KLC3 DNAAF9 RYBP TMED1 PAK1 CANX
ACSM1 PDPK1 TESC MIER2 AXIN2 NUCB2 RWDD1 SERTAD1 COX17 NOL4L RGS1 ASB17 FH UBA5 FKTN RAG2 CLASP1 ZMIZ2 NUCKS1 GJE1 ASCL4 TYK2 MAB21L4 FRG1 FAXC
ANKDD1A ADAMTS7 D2HGDH G6PC1 KLHL4 NTMT2 CCN2 EMC10 TNIP3 SLC36A4 KANSL1 TRBJ1-3 CDC26 REG3A LRRC32 SUMO1 GPR61 ABHD1 CHRNE ZNF76 IGF2BP2 CLK3 OLFML2B PSG4 HDAC3
DHX9 RAB26 DHTKD1 DAND5 RUSC1 VIP KRT20 MCL1 ALDH6A1 HSPB7 USP35 GALNT11 CCDC194 ZBTB35 FBXO43 GGNBP2 CSRNP2 DECR2 LRP6 TRAPPC5 RRN3 WNT4 GNG2 NARS2 TGFB2
NEMP2 YTHDF2 OSBP TK1 UQCC2 RNF169 RPL15 NEUROG3 C1orf105 SCN5A DMTN B3GNT7 GPX2 C1orf54 IQCK WDR46 RAB2A RHEB SUN5 PNP USP43 UST KLHL21 CT55 STAU2
IL17B IL20 GLIPR1L2 GADD45A MRPL55 NOS2 PIGX COL20A1 MINDY1 CRAT SGPP1 MRPS17 HMGA2 UXS1 KANK2 GNG4 SLC25A35 FMNL3 CXCR5 BCL7A EFNA3 ACADSB ERMAP GUCY1A2 THOC1
GLRX3 CA14 TBXAS1 OPTC ZFYVE9 PHF10 PHB1 FBXW11 KIF3C TRDV2 EGLN2 BABAM1 SFN TOB2 PPP2R3A MSH6 JMJD6 ARID2 REPS1 ADGRG5 BOD1L1 S100A2 COX15 ENTPD6 USP30
CAGE1 FGFR1OP2 SPESP1 PPP1R27 BCAT2 INSRR PGLYRP3 TMEM119 POLD4 FMR1 TDRD10 CIMAP2 PRRT1B EEF1D ZBTB42 ANKRD13B PTPRE CEP295 CDK11A CNST RANBP17 RMND5A LHFPL2 CHTF8 ADRA1B
SATB2 SLC17A9 MRPL20 SVIP KPLCE OR8A1 BTN3A2 CYP4A11 MYO19 ZSWIM3 COPG2 SHISA8 ARPC3 XKR9 CBLN3 PDK2 GM2A SH3BP1 ARNT CYP2C8 TTLL1 SHISA4 CHN2 TRIM64 ZNF518A
HMGN2 FZD5 TAF9B SGSM3 EXOC4 ZNF346 CLSTN1 PIK3IP1 EFCAB6 NKD1 SBDS PARD3 TOMM20L RNF227 PIF1 F9 GRB2 SFRP2 ATP5PD ZNF83 PPP2CB EIF3K SLC2A3 GET4 DUS3L
MRPS15 DCTN2 TMEM115 GABRQ NOS1 C1GALT1C1 CLDN10 ATP9A LIMCH1 SGPL1 SLFNL1 PPP1R3E IGLV1-44 PLEKHM3 TRIM54 HYAL4 UROD PTTG1IP BMERB1 GEMIN6 ZNF385D UBE2I DENND2C CEBPD WIPF1
SH2B2 AWAT1 ITGA3 ATP5MF NAALADL2 RAP2B TAB3 MANEAL IL20RB COMMD1 TMEM185A BTN3A1 TM6SF1 PIK3AP1 HOXC4 ERICH6 RHBDD2 PNISR BRF1 TBX3 PDS5A LSAMP FGF2 AOC3 ZNF268
TRAJ43 USP48 SPSB2 ZNF474 ELOVL5 CD276 RNASE2 AKR1B1 GPRC5B ANKRD22 MRPL50 CRYZL1 CARMIL2 DENND3 RNF220 NKX2-3 TGFB1I1 VTA1 APBB3 YOD1 ATAT1 RPL13A REP15 ADAMTS19 DNAJB1
KCNJ18 TSPAN18 ARHGEF6 STAT6 ELAVL1 RUNX1T1 GMFB FCER2 TP53AIP1 SMS KDM5C ANXA10 EVC PCDH7 SMPX DPPA4 DARS1 SLC35G2 TYW5 CD70 EIF3I EN1 ZMYND8 PSMC1 ATXN7L2
RPS6 ACAD11 ENPP3 BCL9 NXPH1 S100P TRGV5 RHPN1 PDPR CCDC112 SGCE NAV1 SYNRG BTBD7 MEAK7 CRY2 CRTC3 DNAJA4 ATP8B1 UBQLN1 ZSWIM5 PTPRM PANK3 CBFB GLYATL2
WDR38 POLR2I TMX4 CCDC66 F12 TFE3 TSC1 GOSR2 MYO1H SLC25A16 ZNF382 ALDH4A1 PRPSAP1 TM4SF5 M1AP HSPB2-C11orf52 NEURL4 BLOC1S2 DTX1 MRNIP UBTF DOK7 NIPSNAP3B TRBV13 NDUFB4
ADORA2B MED29 M6PR CCL21 TACC2 TACSTD2 RBMX2 MRPL49 NFIA TMIGD2 ZC4H2 CNTNAP2 ZNF296 PGR STT3A GPR180 MAP3K7 DUSP18 NUDT10 FKBP3 WDR45 FRAT2 MDM2 NFIC NRTN
ZNF343 USP53 MAOB INSYN2B PABPC5 MRGPRX2 WDR12 CCDC97 MAP3K13 SLC22A11 HAVCR2 ARID1A ERLIN2 KCNT1 ANGPTL2 MAGI3 HTRA2 TNS1 KIF21A PCSK7 ANKRA2 CFI CDCA4 SLC16A7 PAQR9
RBM22 BRAP ACSBG2 ZNF287 MFF CFAP126 TMX2 IVL QNG1 DNAJC10 IRF2BPL SLC35A4 GPR157 SHARPIN DPM3 CACNA1A PABPN1 STX1B CPXM2 KCTD5 GARIN1B OAZ3 MIB2 CNTD1 CLEC9A
SLC22A7 ZNF436 PLK4 ARHGAP19 WNT9A RNF225 ANXA6 METTL3 TRAJ44 APCDD1 BMP3 JAM2 ZNF107 TIMM13 ACAP3 IL17F CLN3 NUDCD2 CACNA1E CCDC87 DOCK10 PLEKHA8 ZFP42 NEK9 JAZF1
CHML CDA SORBS2 FRMD4B SPRED2 RAN SF3B5 FAM111A ZBTB5 TRAJ12 KRTAP5-10 SEC24A ISCA2 NRP2 PCTP TEFM LRBA TVP23B TMEM52 KIF13B GLMP INTS7 DRAM1 DOCK2 MTLN
ISCA1 RPS14 CCDC138 ZNF622 NIPAL3 TLCD3B BBLN GDPGP1 RSF1 EDDM3A KLF8 LRRC25 GARS1 AIRE GPT EFCAB7 PLPBP LRFN1 PHYHIP FRAT1 LRRC75A BTNL9 AQR ZNF667 C11orf24
SNCG MMRN1 RPS16 PLCH2 TMEM45B TOR1B TSEN2 ZDHHC18 DENND2B OTULINL UTY XYLB CCNF CEPT1 AUNIP HAS3 N4BP1 IVNS1ABP COQ4 RDH8 SPOCK2 EEF1AKMT4 NUDCD3 RPS2 ZBTB39
ZC3HAV1 HESX1 USP16 PSMD2 MAD2L1BP PTPRB ATG7 AP5Z1 PLXND1 VPS54 RAD51D BEND2 STON1 SLC7A13 MAGOHB CISD3 ATP6V1E1 NANS PPP1R10 MUC12 GPR149 MAEA CRACR2B LRRK1 SSX2IP
PTAFR APIP DSCAM GGT6 FCF1 ZNF593 CATSPERE PLA2G4E RAD51AP1 GPR82 PDE8B COX19 WHRN SYT12 SLITRK2 CIITA H1-1 MRPL42 GPR143 KLC2 ZNF33B COL4A5 KCNJ5-AS1 CAND2 ADGB
ZNF569 MOSPD3 DNAI7 HPF1 RAB39B ZBP1 IRAG2 KRTAP10-3 RPL41 SFTPD PSD3 TRIM5 DPEP3 RPL39 ABRAXAS1 ADRA2A SH3TC1 TRABD2B DTX3L MLLT3 IRX2 LRP8 PPT1 SOHLH1 FAM133A
WDR89 TMEM200A ZNF32 ZNF878 NR3C2 ZNF462 C10orf120 LRTM1 SYNPO2 SHROOM1 SLC22A1 IGFBPL1 TNKS KLRC4-KLRK1 CAPZB ATP5PB SLF2 AGMAT PYGO2 MARCHF10 EXOC6 GPRIN3 TUBE1 SYNGAP1 PAQR5
VPS13D HIF1A SCTR COPS8 MYCBPAP PDHA1 UBA6 ST3GAL5 FAM89A KIF7 UMAD1 HID1 AP1AR ZNF768 CPSF1 PDE8A NICOL1 B4GALT2 CD8A PPCDC HORMAD2 RNF4 LACTB TNS4 GARIN2
DBP PATL2 PARP15 MSRB2 ZFP62 ATF7IP2 PDZD2 ZNF121 EPS8L3 KPNA4 ECE2 C1QTNF6 AHSA1 NAAA ANK2 TENT2 TCAF1 PKD1L3 ZNF737 CALHM3 UBA52 ZNF207 ZFYVE28 APOOL DCN
SLAIN2 SLIT2 BCL9L CTH ILF2 TBC1D32 TOR1A SPECC1L CIB3 UCN URB1 CSAD FKSG59 MCRIP1 EVPL NCAN CLP1 CD4 HMGXB4 RTKN2 RIC8B ETV3 DDX21 OXSR1 SLCO2B1
NUMB SPINK5 BMP15 MAPK8IP1 DCDC2 OTP KAT2B SLC22A12 RAP1GAP2 JUNB MLST8 NRBP2 MAGEB17 KRTAP5-9 CCNE1 C1orf52 ARHGEF25 CA9 TBCC SSH1 TWSG1 HACE1 GPATCH4 GMIP APBB2
SPCS3 CCDC60 ORAI1 ZFP69B NLRP11 GSTA5 CRYGC QRICH2 SNTG2 RFPL3S EHMT1 HP SGCG MYOM1 COL9A2 SIPA1L1 AFF3 SYT17 GOLPH3L ANPEP SF1 EGFL6 ZNF582 PDK1 NR1H2
PRKCB PRIMA1 ATXN7 CGAS CALN1 FGF11 TRIM61 TRAJ31 PRR12 ZBTB14 KCNJ15 RNF152 CTDNEP1 FAR2 MAP3K10 SURF4 EXOSC3 OXGR1 CIDEB RGS4 DKK2 RNLS ISL2 NMB ITPR3
ZDHHC6 LRG1 ARL1 NFATC2 SOST TPMT NDUFB2 PHTF2 SLC38A9 VRK1 PLEKHA4 HPCAL4 GFOD1 JRKL MAGED1 SAMM50 SHLD1 HLTF TUBB DHX30 DGCR6L DIDO1 CDPF1 CAVIN1 KIAA0319L
RALGAPA1 RCSD1 YLPM1 SEPTIN8 B4GALT1 TEX9 FRMD1 TRDJ3 SMC2 MFAP1 RLN1 EPHX1 PSORS1C2 GEMIN7 RPS18 FN3KRP ATN1 GRIK2 LRFN4 G2E3 CRB1 ASB3 BPHL IL15RA FDX1
SNAI1 CINP SNRNP40 PTP4A3 KSR1 SOS1 PHTF1 NEK10 ZNF446 PTPRT DAAM2 SMIM10L2A FAH SCARF2 GJA8 IRF7 PRR14 FAM53B FAM163A ZBTB26 GOLIM4 FCN3 TAF6L LPCAT4 INO80C
IL24 MAOA KBTBD4 PTPRA CYP4F3 ZHX1-C8orf76 HAUS3 WDR19 HDAC8 HDAC1 CCDC157 ANKLE1 HES6 SLFN12 TRIM66 NSD1 ABHD8 TMEM39B GATA1 ATP2A1 MICAL1 RFWD3 EPM2AIP1 RUMY1 GALM
CES4A TMEM60 FAM81B ATF1 ERO1A IRAK1 MYG1 PLSCR3 DHRS7C GLB1L2 PLAA SENP7 RYK RGR NFATC4 KDM3B TBC1D7 TRBV5-7 FAM53A AOC1 PLAG1 LRRC23 CTXN1 HOXD10 CDC7
PRMT2 RIC1 MPV17L MPDZ EFCAB11 MIX23 SBF1 SYNPO2L CCR9 KLRC4 MYRF NPY1R ANGPT2 EPHA5 DTWD2 DAAM1 OSTC CCNP NUDT7 TBX1 LCLAT1 TP63 TONSL GPM6A CYP2C9
RARA ZNF804A FBXO15 ATXN10 SIN3B TREH COL17A1 ARHGAP35 CYP2A7 STAT2 ZFP14 TACR1 ZSCAN29 ASNS HUS1B JAM3 LENG1 IRAK2 IL1A CELF2 ADAT3 ASF1A KDR CASQ2 PLCXD2
SANBR ROCK1 SLC5A8 IFT25 NTPCR FAAP100 ANKRD1 BCAS4 SEPHS1 RPL3L CTLA4 DRC10 VPS26A CT62 TAF11 CLIC1 TRPM2 ATXN7L1 OLIG1 SLC7A2 OPHN1 ADAM17 FAM133B IGSF8 NUP98
TP53I13 IL22RA1 XRRA1 PEX5 RPS6KA4 CSNK1D KPNA5 LRRFIP1 MTMR7 SLC44A4 RNASEH2A ZNF699 ZFC3H1 BTBD19 EIF4EBP3 LPO C19orf48P ZNF30 COL2A1 SEMA5A IFI35 CMKLR2 UTRN ASCL5 MAML1
ALG14 CTU1 SAP30L GRIK5 MCAT LAT2 PPP4R4 CD46 TTC23L PNKP ASB7 CD80 RNF138 SORBS1 PBLD FNIP1 CXCL6 RBM47 CEP170B CPT1A RNF5 GPC4 DNMBP IGFL1 ANXA4
SMYD4 ALDH3B1 ZWILCH RAB33A MAGEA4 ERVFRD-1 SOX12 STX16-NPEPL1 PRRC1 ADAM22 AHNAK2 EDC3 C19orf18 IFT88 PKN3 ST8SIA1 AFG2A KRT75 PEA15 CAV2 HTR2A TMEM79 CCDC141 ZFAT RAB2B
RFFL TPM4 PNPLA5 SOCS1 PRKDC PRR4 C9orf153 ANKS1B HOXD1 GCH1 SOX13 DPP7 MEP1B ZSCAN16 MYH6 EIF3D HTATIP2 CHIC1 LYLDT1 MSTO1 PPM1G PHACTR3 ARHGAP44 TPP2 C17orf58
CROCC2 RNF135 MAPRE1 NCAPD3 SMAD7 AFAP1L1 DDOST UAP1L1 MEF2C BLNK NAXE PDIA5 ANKRD18B RGS12 HOPX GRID2IP UBXN2A SS18 FAM20C COASY KNTC1 REEP6 NDUFB7 METRN TMEM192
SLC27A4 MTRR SLC25A13 PPP1R18 MDP1 FBXO48 SLC25A1 PDCD5 LTBR LOC100505841 ZNF211 CD300LB GPR21 MAGEB10 IFITM3 SDK1 C4A IL2RB FAM209A PRNP GUCD1 EXOSC8 ADH1C IRGQ MEFV
LIPG DMRT2 PENK DNAH1 CFAP57 SNX20 FADS1 DIXDC1 ZNF586 MMS19 ZNF518B MPIG6B DNAJC7 CCNG2 CHRNA4 RPS6KA5 SCRN1 LRRC36 FN1 AQP1 FOXO4 TRIM50 DNAJB14 GAST KCNC2
ZNF75A FMOD BHMT RLN3 ZNF57 ACOT7 FTCD SALL1 MTG2 SCN3B RRM2B LAMA2 CFAP46 EIF2AK3 SLMAP SPTLC1 HSD17B11 SGSH L3MBTL4 NODAL MBD2 SENP1 CLPSL1 IKZF3 FIP1L1
MYH14 PLOD1 TAC4 HDX PLEKHO1 POPDC2 PMS2 AP2M1 VCF2 VPS36 TCEANC RPE65 HAS2 ARHGAP28 PRDM5 HDIP1 DYNLT1 RGS6 SLC10A3 MFRP ST20 MARCHF3 TMF1 TANK BUD23
MECP2 UQCC5 SLC9A2 HPRT1 KBTBD6 PCYT1B SERPINA12 SMYD3 TRGV1 TNK2 ZFPM1 ITGB3 GPR25 OLAH SMAD2 HOXB2 NR4A3 PITPNA RTF2 FUCA1 DENND2D SNRPD1 ZNF273 TEX50 ZNF160
HOXC9 CELSR1 SLC9C2 PPP4R3C SECTM1 GID4 KIAA1614 OSGEPL1 LCE3A COLGALT1 TSPAN32 CRK ATP6V1A MYO1F SCHIP1 XPC ATG14 CSRP1 UGP2 RMC1 TNFRSF14 SLC23A1 LYRM4 NAF1 TKT
KRABD4 MIB1 MRAP2 TMOD2 IBTK MGARP MAPK8IP2 SIL1 RPL5 BRCA2 PLEKHG3 ERFL TRBV12-5 RAB4A TMEM254 MAN2A2 RBPJ C2orf69 POLL LGALS3 TXLNA MEGF10 ABHD14B H2BC3 PCSK5
KRABD2 ABCA7 KDM5B SYNPO STK33 SLC22A8 PRKG1 RPL37 REL AP5B1 PTMS XXYLT1 NELL2 CCR2 VRK2 EIF3L SLC35D2 GNMT RADX SPC24 MT-ND3 EPS8L1 OAZ1 PBX2 SEC14L1
PARN CTSV ZNF774 HPS1 PIMREG ABCF1 SPG7 RPUSD2 OR10J1 TERB1 ANKRD54 SLCO3A1 TEKT5 ALPL CPNE3 ELF4 SNIP1 HCAR3 ATG10 TMEM63C NCAPG2 TMEM273 KCTD17 SRSF6 TAPBPL
TLE2 CLIC2 RTL1 RPEL1 LYPLA2 RSPO2 PTP4A1 KRTAP2-3 COL6A1 ITPR2 AURKC LELP1 TMEM208 KPNB1 CCNQ EOMES SART1 ZNF71 BMAL1 GUK1 HMGB1 TBCE S100A13 MMADHC CCNB3
LLPH ATR CDHR1 NEIL3 FASLG COMMD3-BMI1 C5orf58 C2 LDHB EPRS1 RPS3 HERC6 PTGFRN AQP5 NDUFB6 PIK3C2A SH3RF1 EXOC3L2 TIGD5 MMP23B CTTNBP2 USP14 GLRA1 PAOX HBG1
AKAP10 GNB2 BCL2 CEP83 ENG UNC13A CFLAR RPS24 ZNF613 GTPBP2 R3HCC1L MGAT5 ZNF572 IGF2R ZNF680 MOB4 H3C15 ITFG1 SORT1 MT-ND1 ISG20L2 TUBB4B PDGFB TICRR ADAMTSL2
DIPK2A AP1S1 LY75 CMPK1 MS4A6A RHBDF1 CAMK2D COX4I1 BMP4 AKR1B10 RBM17 SFMBT2 ZNF154 FAT1 FARP1 LRRN2 SCFD2 FCAMR LBR IFT74 CFAP276 CEP164 CEACAM8 TNIK SLC17A2
TRAF3 CHD9 FLNA KRTAP10-9 MTFR2 MAT1A SF3B1 FKBP9 PCDHB16 KCNG2 ZNF133 DDX24 NRG4 WDR5B TNFSF13B SLC5A1 CDX1 SON THUMPD3 RABL2B RBM26 RIN1 ZNF550 SAP30BP DMAC2
MAMSTR CHGB CDC14A EMC8 ZNF101 ABCC9 PBDC1 TMEM183A HNRNPA0 MRPL19 DUT MBL2 PTEN MT-ND4 RPS5 CDKL1 PTH2R ALDH16A1 UVRAG AKAP11 SUCO CIMAP1B MTRFR CD63 FOXN2
ADAMTS3 SGPP2 HIC2 ZNF282 TEDC2 OGFRL1 ZNF177 NOTCH3 APLN CCDC107 VASN RPL6 SSRP1 NR6A1 GCSH ANP32E TRAK1 DBT ZMPSTE24 UGT2A3 HLA-DMA BLOC1S6 SLN ZZZ3 HDDC2
ADSL LIM2 CFL2 IRX6 BAHD1 MEDAG TMEM51 GRPEL2 NEO1 ACRBP ATP6V0C CATSPER1 LYL1 GPLD1 RPS27 PEX16 HLA-DRB1 TRAV41 SPDYE4 EGFLAM NPB INPP4A FHIP2A LIFR RNASE10
METTL1 PRLR GRAMD4 KCNN4 MCC AMDHD2 SWI5 INSL4 LNX2 CYBA RPS6KC1 SNRNP35 KIF3B OVCA2 PPP6R3 PLOD2 ZNF443 ASCC2 ANO4 ZNF408 FMO4 ART5 TIAM2 GLCCI1 SULF2
JUN SIGMAR1 TWIST1 C1orf198 PSMD13 NKX2-4 CIMAP1C KLF15 CFAP96 LPIN1 METAP1D METTL14 CTNND1 ARSG STX7 PHYKPL SRRD UBQLN4 APEX2 TANGO6 FOLR2 RPAIN C8orf44 RTN4R DEFB124
DHX38 SEMA7A SLC36A3 HECA MTPAP TRIM31 PRTN3 ADGRF3 CD58 PIH1D1 PPTC7 DCBLD2 CD207 RASSF10 SNRPF SERPINB2 EPSTI1 NT5E DISP1 RSPH3 FAM240A ANKRD16 TSTD2 METTL18 SEC13
PTGFR GPX3 RASGEF1C AP5S1 CYP51A1 CNTN2 SDHAF4 NRXN3 ANKFY1 TCF4 LTAP1 B3GALT4 APOA1 VBP1 OSBPL10 TRIM23 C4orf46 DRG1 RAB11B PRKRA KRTAP4-11 CADPS2 MFSD12 BTG4 HK3
MECR CALCR KGD4 ANKAR PPM1B ZFTA C4BPA POLE2 FADS3 ITGA1 BIRC3 ALG5 IMPA1 MARCHF7 OTUD1 RASL11A NFASC VKORC1L1 CRAMP1 DPH3 ZMAT5 BEND7 SEC14L5 DHX8 RBM27
RGN CYB5R3 PFKL ZNF22 TUB DEFB132 BAG1 BIRC2 UNKL FBXW4 RGS11 LIN7A ROCK2 ELP2 COX11 NEUROG1 TACO1 RTN4 KLRG1 TTC8 ZNF334 IGLV4-69 CEP112 WDR74 INSIG2
DEFB123 ZNF616 COLEC11 APOBR EEF2K ACKR2 TTYH3 PEX26 CCT2 PCNT CLEC2B P2RY6 FCN1 HENMT1 TMEM244 TBC1D15 DENND1C FNDC3B RGS19 RHEBL1 SPRY3 MTA1 NCF4 CHIT1 DALRD3
PDXK AVPR2 SLC23A2 FERMT1 STX6 C5orf63 CDK5RAP2 MAP2K3 CHST15 DYNLL1 SBNO1 KLF11 UGDH BZW2 NRROS CASP10 PPARG RPP25L SRGAP2C MTFR1 HNF1A RPL7 RNF146 CCNJL OLFM4
SCN8A CDKN1B MYO15B TRIM39 AKIRIN1 NDUFA7 UBE2E2 ALG6 MESD SRPK1 PLA2G15 CFAP97 ASPA TINF2 ZBTB47 EEF1B2 FAAP20 SPTLC3 LSM11 FBXL19 PDZD11 LIPN ZBED5 GRPEL1 USP44
KIFBP C21orf91 DLX1 NRIP2 PLCB2 NRDC NAE1 CFAP161 HRH1 OASL CYTH1 BLVRB DNAJC18 PKP3 CMTM3 WDR49 MTSS1 TFPT ENTPD2 COL5A2 U2AF1L4 RTP5 SELENOV SLC30A3 FUCA2
RWDD2A SLF1 WIZ USP40 FZD8 PCDHGC4 TREM2 MYO5A DNAAF1 MRPS7 MOB3B POLR2D PALMD TRMT10C CARD14 TRAJ57 ITLN2 ELFN1 WDR35 CYP27A1 SLC25A23 ZNF398 OSGIN2 DCAF11 SNX7
DIPK1B CCDC181 CKAP4 RSRC1 MYBPC3 ALG2 SOX18 ASXL1 HMGB2 TIMP2 MDH1B ZNF688 KIF23 ZNF749 TRAJ27 PDCD1 UBE2D4 PACSIN3 PNMA2 BAG2 LYPD5 FAM151A DCAF5 BCL3 SATB1
BRF2 LOXL3 ADNP PXYLP1 TLE1 LIN28B EHD1 PRRG3 TOP3A CASC3 TATDN3 DESI1 VEGFB SYTL3 NPDC1 CLEC4M LCNL1 BEX3 NSD2 GPR39 RORA ATXN1L TAAR8 HSD17B4 TSNAX
HAUS8 KRT81 ZNF703 DUSP4 PHF5A ZBTB33 TNS3 MAPK11 SPATS2L TRIM7 PIERCE2 WDR1 MYO16 GRAMD2A CDCP2 ZNF512B LRRC41 RTL5 INSIG1 MPEG1 USP33 MED30 IPO7 TMEM179B DNAJB13
ELP6 ANAPC1 WDR43 KLHL22 PABIR1 PTGDS AQP10 DOCK7 ZNF594 RNF223 ZNF579 LAMTOR1 ZBTB48 SMIM10 CCDC85C AMN1 DENR PCDHGB7 FAM131A RAB28 RAD9B LRRC69 VPS50 SHOC1 PTGES
GNB4 HIP1R HTT RPS6KL1 UBXN10 SYBU FBXO28 FKBP14 POLR3G MYBL1 FLAD1 KLF3 MAP3K7CL MYNN FAM53C RRBP1 SYAP1 HLA-A RPAP2 MPC1L LETM2 STAG1 WASHC4 UBE2M RESF1
GRIA2 CYP26A1 DPYSL3 PPL POLR2F SYPL1 LSM2 BBS10 EIF3H TNFAIP3 PSTK SARS1 ZNF525 SPRED1 SNTG1 BMPR2 HSPBP1 CTNNBL1 CHMP5 SP7 S1PR5 CA2 PIGA FAM221B SMARCD2
IL6ST CHD2 ZNF587 COL1A1 RALGPS2 SSPOP ZFYVE27 BTLA TMEM8B CEP85L BTK RHOQ ZNF234 KCNK6 COQ3 PCBP2 PLK2 AIFM2 ANKRD2 GNA12 MRPL22 FOXN3 GLT8D1 SDK2 TREML2
C1S EGR2 XIRP1 ICE1 CASK TPD52 LILRA1 ARHGAP10 CHI3L2 SEMA3C GSTM2 TRIOBP MED20 IL11RA FOXK1 IGFL2 C1QTNF12 ZNG1C SERINC5 PHOX2B RPL3 CLDN6 TTN ZNF316 LSS
GYS1 PLAAT4 MARCHF2 CLRN3 SP2 PLCH1 STXBP5L C12orf57 CCDC38 HGD ABCA10 TIMM21 ZP3 CCDC24 SMYD2 PDCD1LG2 INO80B STRA8 INTS12 SSBP4 GBP4 SCP2 CD300A PCDH12 ZNF507
PNMA3 GLI3 HIRA SYTL5 BCL2L15 NOTCH4 GIMAP8 SIRT4 MRPS34 IL33 SETD2 MCPH1 PPP1R11 SELENON GSC TLR4 GPHA2 GTF2F1 NARS1 PSAT1 CCDC137 FGF8 SPINK1 TRIM16 TCF25
USP6 SYDE1 CNTN1 ZNF664 ACOX1 NPR1 FAIM GSTA3 RCBTB2 MLH1 GNRH2 MRFAP1 MYLK STXBP2 BMPER RPS6KA3 CHKA MUSK AMN KIAA0513 GSDME OGDHL HOXA10 ANKIB1 INSR
KCNH3 HTRA1 RNF122 PHYHIPL CABYR CEP78 TMEM120A TTPA MT-CO1 POU1F1 PRKACB ATPSCKMT HK1 CEP250 CDKN2A TXNDC16 TRMT2B TMEM179 ESYT1 AUTS2 ZNF543 ACTC1 ZNF195 CHD7 HNRNPM
CALCOCO2 ALG1 DCUN1D1 AKR1C1 CLEC12A UBE3B PELI2 RAB34 ALS2CL GLTP FGD3 COMMD6 ACE2 THNSL2 SLC9A9 SERPIND1 C2orf42 HEPHL1 RNF44 RMP64 RAD54L KIF13A TMEM182 RAPGEF4 UBE2G1
SMC5 MED11 DRC9 PIM3 FZD1 ARHGAP18 STXBP1 TNS2 PLA2G5 ORC4 DUSP1 SLC7A7 TRHDE TBPL1 LZTR1 SKIC8 UBE2F-SCLY ACY1 B4GALT4 FBL PSG11 GHR OOEP IRX3 ZNF182
USP54 PTPN3 CUTC RETREG2 RER1 RGSL1 LCTL CEP295NL HASPIN STARD3NL CCDC136 RPUSD3 TMEM135 CDH16 SCARB1 DBNDD2 GJA9 FAM120B OSBPL2 PTDSS1 GPR78 CD38 ADGRL1 NAPB AMZ2
PICK1 CCDC126 TWNK CIAPIN1 TPCN1 MKKS ASPSCR1 COQ9 PTRH2 TENT4B PIGK ZNF165 CDH17 LRRC20 CLDN12 FCRLA ATP5F1EP2 DGCR8 RECQL5 CLK2 CDK19 TMEM59 PAX5 DHCR7 SLC25A39
OTUB2 ASB8 DDX4 SFMBT1 NDUFB5 GANAB CHSY3 RIBC2 NCBP2L OTUB1 KANTR URI1 BCAR1 FAM219A TEC THOP1 RBM39 TCEAL9 CDC34 SLC4A9 PROB1 C8orf33 ODF2 FAM229B SLFN11
PRKAG3 PUS1 CDCA2 TNNI2 TRIM14 MOGAT3 NMT1 API5 HOOK1 ADPRM TMEM67 NHS APOBEC3H CITED4 NOL3 LST1 TKTL1 ARHGEF18 TMC2 SRD5A1 USP5 KDM6B YJU2B CARINH JMJD1C
YES1 GPSM1 POLR1A PIP4K2C PIK3R1 POTEF DCTPP1 NIP7 SP110 BBS1 TMCC1 CCNA2 CITED2 NCOR2 ZNF365 MED24 G3BP1 SQLE WDR87 KAAG1 TSPO2 FZD2 ZNF706 XRCC6 PSMB3
ETV4 COG2 MLXIP NXT2 CEP41 BTBD9 CPEB2 OR2A12 GCNT2 FARSA ITGB4 MAZ CCDC71L FCER1A HAT1 HBQ1 CTDSP1 NEK8 FNTB SLC9B2 TLR6 NTRK3 ERVK3-1 PCIF1 ZNF511
CAMKK1 PANX1 C3orf62 MYBPC2 TRAM1 RBMS3 TMEM74 GLO1 MAPK7 FBXL12 STK38 UPK3BL1 CYP27B1 ZNF778 TOPORS MKNK2 HPCA TMED3 ADGRG7 ZNF583 TSPAN19 NLRC4 NUP50 TRMT2A CYP17A1
EPS8 SCN4A GALNT1 MPV17 CUL2 ARMC12 USP32 MAP3K4 FOXQ1 SRGN LIAT1 CASP12 RASA2 S1PR1 SLC66A2 ALAS1 PNPLA3 ADGRB2 PUS7 MYOF UTS2 NDUFC1 SRSF4 SNAP29 KRTCAP3
TLL1 NBL1 TMEM218 RNF125 KDM4D TREML1 IVD TRPV3 LCP2 TRBJ1-5 TMEM256 WFDC2 LRRC55 TTC23 KRR1 PRELID3A ABCA2 FZD7 ZNF501 SNRNP27 CD81 PIAS1 SOD3 PLOD3 DCTN1
CYB561D2 SEC31A FGF12 TOM1 IGHV3-38 CRTAC1 LGALS12 CCDC6 MGAT1 UNC79 CCNK SLC26A7 SMARCA2 EIF4G2 SLC2A4RG CREB3L4 ZNF219 SPPL2A SEMA4C ZNF429 HECTD2 XYLT2 CLIC6 FAM184B ENPP5
NFKB2 DHX33 MAPK3 ARFRP1 PTDSS2 ASMTL TGFA ZSCAN2 ACP2 TUBA4B CORO1C KRT85 ANKRD36 ZNF547 NIBAN3 PRR30 CIMAP1D SMIM35 UFSP1 PGP HSD3B2 HOXA9 MNS1 GAL3ST3 MYO1B
PIGM BNIP2 PMAIP1 KLC1 HMGXB3 SUPT4H1 CDC20 CCDC28A ILDR2 KDM4E ULK3 STAG3 RTL9 ASB1 PTPRK KCTD7 REC8 IQSEC3 ZNF34 GRIP2 CCT6A STAT4 TMBIM6 INTS8 DIP2A
USP4 ZSWIM4 SEZ6 FADD YWHAQ FLRT1 ARV1 FOXP1 CCDC117 DEDD2 TRAJ24 ALK CFD MAPRE2 CXADR BUD13 ADAMTS1 GPIHBP1 GUCY2D ASRGL1 ZNF841 CDH26 KITLG MALT1 PARD6G
AVIL HPS5 TSPAN33 PEBP4 TGFB3 EML6 CD19 EPCAM WDR37 CAPRIN1 BARHL1 LIPC ZNF514 DUSP23 HSPA1A AK6 ERP29 TUBGCP3 WDR76 PDZD7 SLC25A30 VPS53 HP1BP3 CHCHD3 STAU1
FAM107A SRXN1 PLD6 TAGLN3 PAX6 SH3BGRL3 KRT14 PDPN ZNF48 ACTN3 IFNA17 AKR1A1 TMPRSS6 FBXO30 SMCO3 WDR77 PLAU DNAJC19 CACNA2D1 SHANK1 VAMP4 RIOX2 ART4 TMEM255A CHCHD6
PDE4C PPM1H C19orf73 BICD2 STXBP4 LRRC27 SPSB4 PNPLA6 NSMCE3 TP53 COL27A1 PGAP1 MGMT SRSF10 TXK PCDHA4 FZD9 IP6K2 RIN2 ZNF852 TRAV9-2 HSD17B13 CPSF4L ZNF277 DLG1
CLDN17 ALB HTR3A ANGEL2 ZNF426 TM2D3 VDAC2 COX10 COXFA4L3 ATP6AP1 PML MSRA RNF207 C10orf53 NAB1 MEGF8 ELOVL4 SIRT3 DLL3 EXOC7 FAXDC2 TLNRD1 OSBPL1A DPT MAL2
SPACA7 NUP58 ANP32B LRP1B SCLY FCRLB GPR26 TGM2 LDLRAD3 PLEKHN1 ZNF521 HM13 GALNT4 PSTPIP1 CCDC89 CMAS ARHGEF11 GCNT1 R3HDM1 HOXB9 PDCD10 RBM12B VWA3B RBAK-RBAKDN DHRS4L2
CSK FAM171A1 MCM10 ZBTB7A CDCA7 IRAK4 KIF11 AGBL2 SFT2D1 ATE1 JTB PCLAF LBHD2 MOSPD1 DRAP1 PET100 MYSM1 CDC50B PPP1R8 TIMM10 NR4A2 SIGLEC10 ZNF354A WDR7 SYT3
ZNF625-ZNF20 C9orf50 COL14A1 ASIC3 MED22 TTLL6 RAP1A TMC7 GCDH SYNGR3 PAXBP1 IQCB1 ZNF641 IGLV1-51 NPEPPS DPP9 EVA1C NPL DBH THAP9 RNF113A SLC25A45 ZNF846 GHDC LIME1
HDAC7 PDCD6 LY6L GARIN5A UBXN7 TXNRD2 CARS1 DIP2C-AS1 LRRC46 GIN1 KCTD14 CA11 RAB36 CENPV ZIC1 EIF4A2 ARMCX5 EXTL2 BRI3BP PAGR1 EXT2 ADGRB3 TMEM154 SPIN1 GTF2H5
MPLKIP CADM4 SMIM19 LRRC47 FPR2 SYNDIG1 TM4SF18 CASP1 MUC17 SLC18A1 C12orf43 DHPS SLC66A1 NOX5 CHTF18 STATH HFM1 SLC25A25 ZAP70 ACYP1 C8orf34 GAR1 DLG2 PTX3 ZNF28
CLCN1 DCPH1 ELAPOR1 ZNF574 ZSWIM8 STX18 FAM168B NPM3 NMRK2 BICRAL MYO7A ZFPM2 PRCC DAW1 NOP2 PDE6G CYFIP2 ATP6V0E1 ARHGAP26 ABL2 NKIRAS1 DYNC2LI1 FAM50A IGSF10 PDCD7
PGM1 FHL1 HLA-B CXCL16 KCNMB3 USP49 ZIM3 LRRC37A3 TIMM29 RGS2 ZNF718 SLC25A44 ATP5MJ PYROXD1 SHE STEAP1 C2orf15 SPATA3 POU2AF2 LSR MBTPS1 PFKFB3 PREP C1QTNF9B TRAJ56
RHOA NMS DTL KHDRBS1 ANKRD36B PRDM14 UPF1 ORC6 C4orf51 AGAP2 C3orf52 DOK1 KRTAP27-1 KHDC1 FOSL2 INHBE SCN7A YTHDC1 RAB8B DGKG BTBD10 HOXB3 CARS2 AS3MT MDC1
SYF2 ZNF554 NAA10 GRAMD1B METTL6 GRM7 SELENOF SYT14 BEND5 CPE UHMK1 YTHDF3 GHITM NYAP1 MORF4L2 FNBP4 PRRT2 WAC MTMR10 KCNA6 OCIAD1 NOD2 NHLRC1 MTFMT SEC14L2
SLC10A2 RBP3 MYCBP ZNF585B GTPBP10 EXOC2 KIRREL3 RPL4 AOPEP SELENOT TRAJ10 ASB16 ACIN1 TLX2 CCDC190 ZNF358 SIAE RNF167 ZNF576 MIR9-1HG E2F6 UPRT AGAP1 GDF11 GART
HCAR1 CAMTA1 CYB561A3 IRF2BP1 GDPD5 FBXO6 TRIM8 EXO1 ADCY2 TCP11 CAPG AFTPH ARIH2 ATP6V1B2 CES2 MRPL10 MAPK8IP3 HTR1A NT5DC3 TCEANC2 GALR3 TRAV39 AGBL5 DDX39B CHIA
